mitotic sister chromatid cohesion
Arabidopsis thaliana, Gene Ontology annotations

The cell cycle process in which the sister chromatids of a replicated chromosome are joined along the entire length of the chromosome, from their formation in S phase through metaphase during a mitotic cell cycle. This cohesion cycle is critical for high fidelity chromosome transmission.

Identifier: GO:0007064
Parent terms: is a sister chromatid cohesion
Child terms with annotated genes: establishment of mitotic sister chromatid cohesion (1); maintenance of mitotic sister chromatid cohesion (2)
Aspect: biological process
Evidence codes: IBA biological aspect of ancestor; IEA electronic annotation; IGI genetic interaction; IMP mutant phenotype

Genes annotated directly (11):
- AT1G11060 (WAPL (Wings apart-like protein regulation of heterochromatin) protein): involved in, IMP PMID:26813623; IEA
- AT1G15940 (Tudor/PWWP/MBT superfamily protein): involved in, IMP PMID:26648949; IEA; IBA
- AT1G61030 (WAPL (Wings apart-like protein regulation of heterochromatin) protein): involved in, IMP PMID:26813623; IEA
- AT1G72030 (Acyl-CoA N-acyltransferases (NAT) superfamily protein): involved in, IBA
- AT1G77600 (ARM repeat superfamily protein): involved in, IMP PMID:26648949; IEA; IBA
- AT1G80810 (Tudor/PWWP/MBT superfamily protein): involved in, IMP PMID:26648949; IEA; IBA
- AT3G56250 (uncharacterized protein): involved in, IGI with AT1G11060, AT1G61030 PMID:38830897
- AT4G31880 (transcriptional regulator): involved in, IMP PMID:26648949; IEA; IBA
- AT5G47690 (binding protein): involved in, IMP PMID:26648949; IEA; IBA
- CTF7 (protein CTF7): involved in, IMP PMID:26813623; IBA
- TTN7 (Structural maintenance of chromosomes (SMC) family protein): involved in, IBA

Genes annotated directly: involved in, IEA (4):
AT2G44580, AT5G10950, AT5G51340, AT5G52220

Further genes annotated to more specific terms (1):
EMB2773
